MP_UNRESPONSIVE_TO_TACTILE_STIMULI
Mus musculus, MSigDB 2026.2.Mm, Mammalian Phenotype Ontology

absence of reflex action normally induced by touch or pain

Exact source: MP:0001491

Members (27):
Kif1a Hdac2 Musk Snap25 Stac3 Map1b Mapk6 Stmn2 Klf7 Npas3 Tmem132e Kif1b Nrg1 Myog Nbea Atp1a2 Edem3 Slc17a7 Erbb3 Phgdh Tmem17 Ryr1 Ntrk1 Slc7a7 Sox10
Cdk5 Dlg2
